Organism: Xenopus laevis
Source: Alliance of Genome Resources disease annotations
Evidence codes: IEA electronic annotation

Associated genes (9):
- vcp.S (valosin containing protein S homeolog): implicated via orthology, IEA based on VCP (Hsa)
- hnrnpa1.S (heterogeneous nuclear ribonucleoprotein A1 S homeolog): implicated via orthology, IEA based on HNRNPA1 (Hsa)
- egf.L (epidermal growth factor L homeolog): marker via orthology, IEA based on EGF (Hsa)
- tnf.S (tumor necrosis factor S homeolog): marker via orthology, IEA based on TNF (Hsa)
- hnrnpa2b1.L (heterogeneous nuclear ribonucleoprotein A2/B1 L homeolog): implicated via orthology, IEA based on HNRNPA2B1 (Hsa)
- vcp.L (valosin containing protein L homeolog): implicated via orthology, IEA based on VCP (Hsa)
- hnrnpa1.L (heterogeneous nuclear ribonucleoprotein A1 L homeolog): implicated via orthology, IEA based on HNRNPA1 (Hsa)
- tnf.L (tumor necrosis factor L homeolog): marker via orthology, IEA based on TNF (Hsa)
- hnrnpa2b1.S (heterogeneous nuclear ribonucleoprotein A2/B1 S homeolog): implicated via orthology, IEA based on HNRNPA2B1 (Hsa)

Further genes annotated to more specific terms (2):
anxa11.S anxa11.L

Disease: inclusion body myopathy with Paget disease of bone and frontotemporal dementia
A syndrome that is characterized by progressive proximal muscle weakness, steolytic bone lesions consistent with Paget disease, and frontotemporal dementia and has material basis in mutation in the valosin containing protein.
Identifier: DOID:0050881
Synonyms: IBMPFD; INCLUSION BODY MYOPATHY WITH EARLY-ONSET PAGET DISEASE AND FRONTOTEMPORAL DEMENTIA; inclusion body myopathy with early-onset Paget disease of bone and-or frontotemporal dementia; inclusion body myopathy with Paget's disease of bone and frontotemporal dementia; Inclusion Body Myopathy with Paget Disease of Bone and-or Frontotemporal Dementia; Lower Motor Neuron Degeneration With Paget-Like Bone Disease
Parent terms: is a limb-girdle muscular dystrophy; is a syndrome; is a inclusion body myositis; is a Paget disease of bone; is a frontotemporal dementia
Child terms with annotated genes: inclusion body myopathy and brain white matter abnormalities (2); inclusion body myopathy with early-onset Paget disease of bone with or without frontotemporal dementia 2 (2); inclusion body myopathy with early-onset Paget disease of bone with or without frontotemporal dementia 1 (2); inclusion body myopathy with early-onset Paget disease of bone with or without frontotemporal dementia 3 (2)
